Organism: Mus musculus
Source: Enrichr library miRTarBase 2017
Set type: experimentally supported targets of a microRNA
Resource: http://mirtarbase.mbc.nctu.edu.tw/

Genes (10):
- Aoc3 (amine oxidase, copper containing 3)
- Nup133 (nucleoporin 133)
- Adamts14 (ADAM metallopeptidase with thrombospondin type 1 motif 14)
- Scd1 (stearoyl-Coenzyme A desaturase 1)
- Cep170 (centrosomal protein 170)
- Mbd4 (methyl-CpG binding domain protein 4)
- App (amyloid beta precursor protein)
- Smad5 (SMAD family member 5)
- Nr3c2 (nuclear receptor subfamily 3, group C, member 2)
- Nppc (natriuretic peptide type C)

Gene set: mmu-miR-135a-5p
